Gene set: PMC7454314-supplementary File S2 (Degs) bbaa173.xlsx-Down Regulated-SARS
Species: Homo sapiens
Database: Enrichr library Rummagene signatures
Study: PMC7454314
Set type: gene sets mined from supplementary tables of open-access papers
Resource: https://rummagene.com/

Labelled down (376):
AASDHPPT, ABCD2, ABCE1, ABLIM1, ADAM28, ADAMTS1, ADARB1, ADH5, ADPRM, AFF4, AK5, AKAP11, AKR1C1, AKR1C2, AKR1C3, AKR1C4, ALDH5A1, ANK3, ANKH, AP4E1, APBA2, APBB1, ARHGEF3, ARID4A, ARL4C,
ARRB1, ASB1, ATM, ATP5F1C, B3GALNT1, B3GNT2, B4GALT6, BACH2, BAG2, BAG5, BCKDHB, BCL11B, BIRC3, BLMH, BLVRA, BMAL1, BMI1, BRWD1, BUB3, C1QTNF3, C8orf44-SGK3, CACNA2D3, CALM1, CALM2, CALM3,
CAPRIN1, CASP2, CASP8AP2, CBLB, CCNT2, CCR6, CCR7, CCT2, CD160, CD164, CD247, CD248, CD28, CD2AP, CD3E, CD3G, CD4, CD40LG, CD7, CD81, CD8B, CD8B2, CD96, CDC14A, CDK10,
CDKN1C, CELSR1, CEMIP2, CHD1L, CLDND1, CLEC2D, COLQ, COMMD3-BMI1, CPNE3, CR2, CREBZF, CRIP2, CRTAM, CRY1, CSN1S1, CXCR5, DHRS3, DLG5, DMXL1, DRG2, DYRK2, ECI2, EEA1, EIF1AX, EIF1AY,
EIF2AK3, EIF2S3, EIF2S3B, EIF4B, EML4, EPB41, ETS1, EXOC5, F2R, FANCF, FASLG, FASTKD4, FBLN5, FBXO3, FCMR, FCRL2, FKBP2, FKBP5, FLI1, FMR1, GABPA, GALE, GALNT4, GATA3, GMCL1,
GMCL2, GNS, GPR171, GPR183, GPS1, GRIA4, GZMK, GZMM, HIPK3, HLA-DMA, HLA-DOB, HLTF, HS3ST1, HSF2, HSP90AB1, HSP90AB3P, HSPA8, HSPH1, ID3, IFNA1, IFNA10, IFNA13, IFNA14, IFNA16, IFNA17,
IFNA2, IFNA21, IFNA4, IFNA5, IFNA6, IFNA7, IFNA8, IL21R, IL2RB, IL6ST, IL7R, INPP4A, INSM1, IPO7, ISL1, ITGA4, ITGA6, ITK, ITM2A, JUP, KAT6B, KCNA3, KEAP1, KIR2DL1, KIR2DL2,
KIR2DL3, KIR2DL4, KIR2DL5A, KIR2DL5B, KIR2DP1, KIR2DS1, KIR2DS2, KIR2DS3, KIR2DS4, KIR2DS5, KIR3DL1, KIR3DL2, KIR3DL3, KIR3DP1, KIR3DS1, KLHL20, KLRB1, KLRC1, KLRC2, KLRC4, KLRC4-KLRK1, KLRD1, KLRG1, KLRK1, KNG1,
KRIT1, LCK, LEF1, LGALS2, LIN7C, LMAN1, LPAR6, LTBP3, MAN1C1, MBNL2, MDM4, MED17, MED6, MLLT10, MOCS2, MRTO4, MS4A1, MSH2, MYOM2, NAP1L2, NAP1L3, NCK1, NCR3, NDUFA5, NELL2,
NIF3L1, NLE1, NMD3, NMT2, NNT, NR1H3, NR3C2, NRP1, NSG1, NT5E, NUDT21, NUP62, NVL, OSGEPL1, PAFAH2, PATJ, PDCD4, PDLIM5, PDP1, PER3, PEX1, PGGT1B, PHC1, PIGN, PILRB,
PLA2G7, PLCG1, PLEKHA1, PLPP1, PLXDC1, POC1B-GALNT4, POLM, POU6F1, PPID, PRKACB, PRKCH, PRKRA, PRPF4, PRSS23, PSIP1, PTCH1, PTER, PTPN11, PURA, RAD54B, RALGPS1, RAP2A, RAP2B, RASA2, RASA3,
RASA4, RASA4B, RASGRP1, RCAN3, RCN2, RECK, REV3L, REXO4, RIPK1, RNGTT, ROBO3, RRN3, RRN3P2, S1PR1, SACS, SAXO6, SELENOP, SENP7, SERPINF1, SGK3, SGPP1, SH2D1A, SIRT1, SIT1, SLAMF7,
SLC25A40, SLC4A5, SLC4A7, SLC7A6, SMAD4, SMAD7, SNRPN, SNURF, SNX5, SP4, SPG7, SPIB, SPIN1, SPON2, SRP72, SSR3, STAM2, STAT1, STAT4, SYN3, TBX21, TCEA2, TCERG1, TDRKH, TFAP2C,
TH, THEM6, THRAP3, THSD1, TIA1, TIAM1, TKTL1, TMED2, TMEM50B, TMOD3, TMX1, TNFRSF10A, TNFRSF10B, TNFRSF10C, TNFRSF10D, TNFRSF21, TNFRSF25, TNFSF8, TNKS, TPM2, TRA2A, TRAF5, TRMT11, TSPAN4, TSPAN7,
TUBGCP3, TXK, UBASH3A, UBE2G2, UTP25, UTRN, VILL, XAF1, XCL1, XCL2, ZBTB6, ZFX, ZMAT3, ZNF117, ZNF217, ZNF239, ZNF45, ZNF490, ZNF595, ZNF708, ZNF716, ZNF718, ZNF726, ZNF728, ZNF732,
ZNF90
